Phenotype: decreased total body fat amount
Species: Rattus norvegicus
Database: Rat Genome Database, Mammalian Phenotype annotations
Description: less than the normal total amount of connective tissue composed of fat cells within the entire body
Identifier: MP:0010025
Synonyms: decreased adipose tissue amount; decreased adiposity; decreased total adipose tissue amount; reduced adipose tissue amount; reduced total adipose tissue amount; reduced total body fat amount
Parent terms: is a abnormal adipose tissue amount

Genes whose perturbation gives this phenotype (1):
- Mstn (myostatin): PMID:27289021
